Transcription factor: ZNF112 (zinc finger protein 112)
Species: Homo sapiens
Database: ChEA3 tissue library, endocrine glands
Content: genes co-expressed with the factor in samples of this tissue

Co-expressed genes (300):
ZNF134, AC004813.1, INTS9, ENOPH1, RP11-288H12.3, ATXN7L1, AL358852.1, RP11-33O4.2, ACTG1P14, CTD-2124B8.2, RPL12P10, CTC-429P9.4, ACTG1P20, RP4-570O12.2, RPL26P35, HNRNPA1P38, RBM18, ZW10, TMEM42, AP000687.1, LZIC, ADAMTS16, IGBP1P1, ACTBP14, POLR2K,
CTD-2073O6.1, STYXL1, PABPC1P4, AC008065.1, RP11-118H4.1, RSU1P2, SMN2, USP50, RP11-3L10.3, ACTBP8, EEF1A1P24, RP11-959F10.5, RP11-390K5.1, CTD-2015H6.2, RPL5P10, TUBB8P7, AP000350.10, RP11-359H3.1, SNX29P1, AC010492.5, PLSCR5, AC096649.1, RP11-1166P10.7, FNDC5, RP11-481K16.2,
RP1-228P16.7, RP11-25H11.1, RP11-420H19.3, RPS11P5, JMJD4, FASLG, AC012501.3, SEC22A, GATC, RP11-389O22.5, AC079250.1, HCCS, RPL15P20, OSGEP, NOXRED1, HTR1D, CCDC142, RPL12P25, AC025750.5, SACK1C, KRT10-AS1, RB1, PMS2P4, AC093106.4, RP11-115L11.1,
RHOG, ANHX, AIMP2, ALS2, HNRNPA1P22, RPL21P129, WNT9A, AC017083.2, RPSAP4, RPS4XP13, FMO9P, NTAQ1, RP11-529H20.3, AC009362.2, RP11-23E10.4, RPL23AP71, EIF3LP2, TMCO2, GCSAML, BORCS5, SNRPA, LY86, RPS27P23, ANKRD37, AC096664.1,
SELENOWP1, RPS4XP6, RP11-665C16.9, ZNF738, RP11-383G10.3, ISOC1, NME7, TSSC2, RPL36P2, RP11-734J24.1, LY6G5C, ABI3, RP11-435F13.2, RPL23AP35, NFATC2, RAD51B, LATS1, NAP1L1P1, RNASE6, TUBAP2, MYL12BP2, SRP19, RPS26P28, MTRNR2L5, AC018735.1,
RP11-193E15.4, GPX1, LRRC3, AC005480.1, RP11-12M9.4, TREM2, C21orf58, TMEM147, RP11-330H6.5, HARBI1, CAMKMT, RPS11P7, TAF13, UGT2A1, TYROBP, TRMT13, AC010677.5, ACYP1, PPM1D, NUP35, ZNFX1, YDJC, INTS14, CTA-351J1.1, RPSAP47,
ZNF71, CNOT8, FBXO11, ALKBH7, CYTH4, TIMM9, ALKBH1, AC008753.3, ARHGDIG, CYP2F1, MTND2P9, GTSF1, PDE4B, RP11-583F2.1, RPL5P17, CD53, RPS3P6, PM20D2, RP11-159H3.1, YIPF1, CCDC88A, CSTF1, HNRNPA1P39, LAT2, IDNK,
UTP25, ZNF227, SNX10, SHLD3, SAMD1, ENPP6, RPL7AP65, TMEM267, KCNE5, POLR1F, PTMAP2, H3P16, PRR3, DCUN1D4, PNPLA8, RP11-34P1.2, TECRL, FCER1G, BDH1, UBE2R2, SGMS1, HMGXB4, BUD31, MDGA2, ZNF672,
EEF1A1P19, EEF1GP2, ACTG1P15, PYHIN1, ZNF324, FUT2BP, VPS26C, MRPL34, FTH1P1, RPSAP19, CTC-287O8.1, SLC13A4, OTOA, HUS1, SELENOT, EIF4EBP1, TTC16, RP11-175B9.3, RPS27AP1, ZNF701, PRELID3A, RP11-114H7.1, HACD2, ALDOAP2, GNG11,
RPL5P9, KCNJ14, ZGRF1, LSMEM1, BANF1P3, NT5C3B, RASAL2, IMPDH1, BLNK, RUFY2, ECD, ESCO2, HERC2P4, FBXO6, ZNF841, SDCBP, TSPAN19, RP11-61N20.3, ULK2, TOE1, ZNF433, TLR3, HECW1, NFKBIA, FSCN3,
MILR1, CDK10, EEF1A1P22, FTLP5, LCORL, RP11-829H16.2, NHEJ1, TMEM40, TMEM18, CPPED1, IRF2, RPL10L, RPS15P5, KIF24, DOK1, RASL12, RBIS, GMCL1, ST7L, RP11-7F17.1, BRD7P4, SNRNP40, IFI27L2, IQCB2P, RFX1,
PPCS, AC105052.1, C1QBPP2, IDH2, ATP6V0E1, ZNF440, RP11-420A21.1, CD68, LMNTD1, RP11-691N7.6, RPS26P15, MRPL48, SMN1, RPL23AP57, TAF9, CTD-2410N18.5, RPL23AP65, RNF114, CDC25A, ULBP3, EIF4EP1, ZNF35, KHDRBS3, GRHPR, CTD-2561J22.2
